# sulfone

Organism: Homo sapiens
Source: Harmonizome dataset GeneRIF Biological Term Annotations
Set type: biological term
Association: gene-biological term associations from literature-supported statements describing functions of genes
Measurement: association by literature curation

Genes (8):
SENP6, SAT1, APC, CYP3A5, CYP3A4, HPGD, RELA, CTNNB1
